embryonic placenta morphogenesis (GO:0060669)
Mus musculus, miEAA, GO Annotations indirect mature

microRNAs (44):
mmu-miR-466a-5p, mmu-miR-669j, mmu-miR-129-2-3p, mmu-miR-302b-3p, mmu-miR-141-3p, mmu-miR-129-1-3p, mmu-miR-669i, mmu-miR-466j, mmu-miR-466h-5p, mmu-miR-466i-5p, mmu-miR-200a-3p, mmu-miR-669m-5p, mmu-miR-511-3p, mmu-miR-122-5p, mmu-miR-466m-5p, mmu-miR-466d-5p, mmu-miR-466l-5p, mmu-miR-466k, mmu-miR-291a-3p, mmu-miR-125b-5p, mmu-miR-7b-5p, mmu-miR-5127, mmu-miR-466e-5p, mmu-miR-448-3p, mmu-miR-3108-5p,
mmu-miR-24-3p, mmu-miR-5125, mmu-miR-466n-5p, mmu-miR-335-3p, mmu-miR-466p-5p, mmu-miR-105, mmu-miR-295-3p, mmu-miR-302d-3p, mmu-miR-1187, mmu-miR-1198-5p, mmu-miR-302a-3p, mmu-miR-9-5p, mmu-miR-181a-5p, mmu-miR-129-5p, mmu-miR-425-5p, mmu-miR-294-3p, mmu-miR-615-5p, mmu-miR-150-5p, mmu-miR-340-5p
